Cul4A-RING E3 ubiquitin ligase complex
Homo sapiens, miEAA, miRPathDB GO Cellular component mature

microRNAs (1):
- hsa-miR-7852-3p
